Epithelial Cell Breast Mouse
Mus musculus, Enrichr library CellMarker 2024

Set type: marker genes of a cell type
Resource: http://bio-bigdata.hrbmu.edu.cn/CellMarker/

Genes (12):
Cdh1, Epcam, Fxyd3, Krt17, Krt18, Krt5, Krt7, Krt8, Lcn2, Plet1, Prlr, Trps1
